# PMC4815185 F7

Organism: Homo sapiens
Source: Enrichr library PFOCR Pathways 2023
Set type: genes read from a pathway figure of a published paper
Resource: https://pfocr.wikipathways.org/

Genes (21):
- ACO2 (aconitase 2)
- CS (citrate synthase)
- IDH2 (isocitrate dehydrogenase (NADP(+)) 2)
- IDH3A (isocitrate dehydrogenase (NAD(+)) 3 catalytic subunit alpha)
- IDH3B (isocitrate dehydrogenase (NAD(+)) 3 non-catalytic subunit beta)
- IDH3G (isocitrate dehydrogenase (NAD(+)) 3 non-catalytic subunit gamma)
- MDH1 (malate dehydrogenase 1)
- MDH2 (malate dehydrogenase 2)
- OGDH (oxoglutarate dehydrogenase)
- PDHA1 (pyruvate dehydrogenase E1 subunit alpha 1)
- PDHA2 (pyruvate dehydrogenase E1 subunit alpha 2)
- PDHB (pyruvate dehydrogenase E1 subunit beta)
- PDHX (pyruvate dehydrogenase complex component X)
- PDK1 (pyruvate dehydrogenase kinase 1)
- PDK2 (pyruvate dehydrogenase kinase 2)
- PDK3 (pyruvate dehydrogenase kinase 3)
- PDK4 (pyruvate dehydrogenase kinase 4)
- SDHA (succinate dehydrogenase complex flavoprotein subunit A)
- SDHB (succinate dehydrogenase complex iron sulfur subunit B)
- SDHD (succinate dehydrogenase complex subunit D)
- SUCLA2 (succinate-CoA ligase ADP-forming subunit beta)

Study: PMC4815185
